GO term: coenzyme A biosynthetic process
Species: Candida tropicalis MYA-3404
Database: Gene Ontology annotations
Description: The chemical reactions and pathways resulting in the formation of coenzyme A, 3'-phosphoadenosine-(5')diphospho(4')pantatheine, an acyl carrier in many acylation and acyl-transfer reactions in which the intermediate is a thiol ester.
Identifier: GO:0015937
Synonyms: CoA biosynthesis; coenzyme A anabolism; coenzyme A biosynthesis; coenzyme A formation; coenzyme A synthesis
Parent terms: is a coenzyme A metabolic process; is a sulfur compound biosynthetic process; is a purine-containing compound biosynthetic process; is a nucleoside phosphate biosynthetic process
Aspect: biological process
Evidence codes: IEA electronic annotation

Genes annotated directly (2):
- CTRG_02770 (pantothenate kinase): acts upstream of or within, IEA
- CTRG_06121 (putative dephospho-CoA kinase): acts upstream of or within, IEA
